GO term: threonine-type endopeptidase activity
Species: Pseudomonas aeruginosa PAO1
Database: Gene Ontology annotations
Description: Catalysis of the hydrolysis of internal peptide bonds in a polypeptide chain by a mechanism in which the hydroxyl group of a threonine residue at the active center acts as a nucleophile.
Identifier: GO:0004298
Synonyms: threonine endopeptidase activity
Parent terms: is a endopeptidase activity; is a threonine-type peptidase activity
Aspect: molecular function
Evidence codes: IEA electronic annotation

Genes annotated directly (1):
- hslV (ATP-dependent protease peptidase subunit): enables, IEA
